# Charcot-Marie-Tooth disease type 2DD

Organism: Drosophila melanogaster
Source: Alliance of Genome Resources disease annotations
Evidence codes: IEA electronic annotation

A Charcot-Marie-Tooth disease type 2 characterized by neuropathy mainly affecting the lower limbs that has material basis in heterozygous mutation in the ATP1A1 gene on chromosome 1p13.1.

Associated genes (1):
- Atpalpha (Na pump alpha subunit): implicated, CEA (Atpα<P579T>) PMID:38767491; CEA (Atpα<mut>) PMID:38767491; CEA (Atpα<TTTF>) PMID:38767491; 3 more | implicated via orthology, IEA based on ATP1A1 (Hsa)

Identifier: DOID:0111558
Synonyms: ATP1A1-related autosomal dominant Charcot-Marie-Tooth disease type 2; ATP1A1-related CMT2; Charcot-Marie-Tooth disease, axonal, type 2DD; Charcot-Marie-Tooth neuropathy, type 2DD; CMT2DD
Parent terms: is a Charcot-Marie-Tooth disease type 2; is a autosomal dominant disease
